Viverra megaspila: curated Gene Ontology annotations
Source: UniProt-GOA
Evidence codes: ISS sequence or structural similarity

mitochondrial inner membrane (cellular component, GO:0005743)
- MT-CYB (Cytochrome b): located in, ISS
